# hsa-miR-593-3p

Organism: Homo sapiens
Source: DIANA-TarBase v9

Targets supported by Luciferase Reporter Assay (1):
CD276
